Organism: Homo sapiens
Source: KEA3, STRING library
Content: functional partners from STRING

Associated proteins (1210):
RAB39B, RXRG, BMPR2, PTPN14, PPM1A, UBE2L6, PARD3, HOXA7, CDKN1B, GOPC, SNX5, ETNK1, FSTL1, FLRT3, FRAT2, CCND2, FOXO1, UBE2G1, COL1A1, NUMB, ACTR1B, CALN1, EPN2, SHC3, TNC,
HNF4A, FPGT, MELK, DOK5, PDZK1, RWDD2A, PTEN, LRIG3, PKDCC, PTPRA, MYL7, RAP2C, RGS9, FZD8, TSSK3, PTPN11, PPP1CA, RGMA, TGFBR2, FRMPD2, ENO1, SUFU, RRAD, PTPRQ, KDR,
RGS20, WAS, CERS1, TCF7L2, RGS5, EXOG, TMEM26, TFPI, PRDM16, UBR2, ARL5B, FKBP15, RALA, CSNK2B, SP7, OTX2, GLI2, UBE2A, XRCC3, ZNF423, ARL14, PPEF1, USH1C, RAC3, SRD5A2,
HES7, BMP7, TGFBR3, SMAD9, SMARCC1, CLTC, STAT5A, RND1, EYA1, RAB4B, ALX3, COL27A1, CETN3, UBE2T, PPM1G, STK40, AGRN, NHERF1, ATP9B, ARL6, MYLK2, ABI3, SRF, CACNB2, FOXR2,
NOTCH1, FGF5, FKBP1C, KIAA1614, INPP5D, ANAPC2, PCSK6, PPM1E, PTPRD, PPP2R5C, REM2, RHOG, PLCD3, SALL4, SH2D1A, GRAP, SHOC2, TGFB2, FGFR1, PPP1R2, ABI2, PKD2, RPL10L, TRIM63, ACVR1C,
ABI1, PTPN12, STAT6, MYF5, FBXO15, GJB2, SLC11A1, PTPN9, INHBE, FSD1, ITGB7, CDKN3, UBE2L3, NEO1, VDR, HCN3, FURIN, PRKAB1, BMP8A, HNRNPCL1, DIRAS1, DLK1, CDC42BPB, PPP2R5D, PKP2,
DCD, TWSG1, FGF2, GYS2, CYTIP, ARL13B, RGS14, PTPN20, KIF5C, CTDNEP1, PPP3CA, VAV3, NTF3, GREM2, INHBA, GPR31, RHPN2, ZSWIM6, SASH1, INS-IGF2, PTK2B, SYNJ2BP, E2F8, MPDZ, PSMD1,
RGS2, MIB1, AMBP, SNX4, DUSP6, RAP2B, RPTOR, ANKRD17, ARHGEF18, FGF10, VWCE, RHOF, WFIKKN2, PLCD4, SASH3, ACSL4, FGFR4, PTPRC, ARL4A, CLK4, CDH1, LONRF2, UBE2E1, DMC1, PTPRG,
GYS1, RHOQ, LAMC1, AKT1, FZD5, LRRIQ1, MYL4, CHKB, GJB1, IGF1R, FBN3, GLI1, BMP2, SPP1, ZIC3, PLCB2, VAV1, LRIT1, RBPJ, GRIP2, MIB2, ENTHD1, ZFYVE16, PLCB3, CD4,
PAX2, ILKAP, CGA, RAD51, ARL3, CPLANE2, WDR64, LRP5, ARL8B, ARL5C, PTPRE, RASD1, PLSCR3, PI4KA, PTPN1, LTBP1, IGHV3-15, ACE, SHANK1, LMNA, PRDM5, UBE2D1, UAP1L1, ATP1B2, SPINT2,
NME8, PTPRR, FRAT1, WHRN, KLHL40, CDC42BPG, EFNB2, REM1, PIM1, SLC11A2, VPS39, PRKG2, RBM28, FMNL1, TGIF2, GHSR, GSC, KPNA1, GFI1, LHX3, FKBP8, DOK6, GREM1, ARL1, INHBC,
SYNJ1, LTBP3, CHRDL1, KMT2A, KAT6A, PPP2CA, FZD9, FBXO8, FOXC1, ALG11, DVL3, SMAD7, SYNJ2, PLCZ1, ZNF587, AR, PKDREJ, PTPN7, YWHAZ, RAB7A, PPP1CB, STAT5B, RAP1A, EGF, STAT1,
ZFYVE9, USP32, RAB12, ARL10, MAPKAPK3, BGLAP, FKBP10, WFDC8, NUMBL, GPC1, GDF2, EPPIN, MAP3K5, GDF1, DOK1, ANKHD1, CITED2, SERPINE2, FGFR2, RAB5B, PLSCR1, FZD2, PARD3B, SHC4, PTPRM,
PPARG, DUSP7, TFPI2, PTPN2, RICTOR, PPP2R3B, NR1H2, NES, ZNF622, DLG4, PITX1, COL6A1, IGLL5, SOX17, BAMBI, ENO4, DVL2, LTBP2, NFKBIE, TSSK2, SNX6, GDF11, DOK2, TGIF1, WNT4,
PTPRU, PPM1D, LEPR, EFNA5, BMPER, MYH2, INSR, SMAD3, FGF23, MEF2A, CDX2, PAQR5, UCP1, GAK, NOTCH2, ALG1L1P, ALB, ATP1B4, LNX1, GJB3, FOXG1, CCNP, RHOA, PASK, FGF4,
ARF5, LHB, MRAS, NCKAP1L, PIM2, NR1H3, MYH4, RHOBTB3, HJV, CAV3, ATAD3C, CACNA1E, SAMD5, RAB5A, PLCL1, HMGA2, MAD1L1, EPS15L1, GATA5, ACTA2, UBE2O, EGFR, MYL1, PTPRS, RHOC,
AMHR2, MYOD1, NPHP1, PLCG1, PRDM14, TRIM23, UBE2D2, PLOD1, INS, GRAP2, SMARCC2, MYH3, DNAJC27, PRKAB2, RUNX2, IGF2BP2, INHA, FNDC5, ARL15, IQGAP3, CFL1, PIK3CA, NR2C1, ASH2L, HOXA11,
INPP5K, MYOF, FMR1, TBC1D8B, HNRNPK, WFDC13, SPART, GNRH1, MAPK11, DOK4, PPP1R8, MYH10, FRS3, RASL11A, APC, MAP2K2, RGS19, DNAH5, ASB8, PTPN4, RGMB, NTF4, HACE1, NGF, KIF1A,
TMEM64, RSPO1, PDGFRB, FKBP7, CLIP4, SAMSN1, BMP6, HNRNPD, GRID2IP, PAEP, P2RX7, YAP1, KLHL41, COL3A1, INHBB, FBN1, ARL4C, GDF3, SHC1, IGF2, TOMM20L, BDNF, TRIB2, XYLB, DERL1,
ATR, BMP3, ADAMTS19, IRS1, RHOD, ANKRD1, LEP, PAK2, ERLEC1, LNX2, SGTA, HCN4, DYSF, DSTN, EGFLAM, UBE2K, PEG10, RGS8, KLF16, GAP43, PDCD6IP, RGS7, HAMP, PIGA, HSP90AA1,
TGFB3, PARD6A, SPNS2, MYL5, PTPRN2, CADM1, ENO3, RIT2, HDAC4, TSSK4, SPINT4, GEM, BMP5, FOXO3, DMD, INPP5B, ACAN, MIPOL1, MYH1, KRAS, RHOB, SNX1, DIRAS2, PLCE1, PTPRT,
GPC3, PAK4, OTP, RALB, PRKDC, LEF1, STAT2, ACVR1, PPM1L, FN1, ZFYVE19, PPP3CC, ALG1L2, RPL10, LEFTY1, EYA2, RPS6KB2, YWHAG, HAND2, KIT, FST, ARAF, PDZD2, MAGI1, PPM1F,
ACTA1, IGSF1, RAC1, DNAAF11, STK38L, EYS, CDC34, EFNA3, HHIP, NHERF4, PPM1B, STK11, PPP2R5E, NKX2-5, TAB1, DOK7, LDLRAD4, PRELID2, CAMK2D, PAX7, MAGI3, RASD2, YWHAQ, NOTCH2NLA, GATA4,
ACTG1, PRKG1, UBE2W, VPS53, FXR2, SLC2A4, SGK3, PTPRO, UBE2E2, SOST, JAG1, RHO, RHOJ, PAK3, BRAF, A1BG-AS1, SFRP2, ATXN2, RGS21, ACTN3, FKBP1A, WFDC6, SHH, GJA1, TAF7,
FOXD3, PDK4, OS9, RGS4, SKP1, IPMK, ARF3, HDAC1, ARL9, EFNA4, NCOA3, ACTR1A, PLSCR2, UBE2N, CLDN6, ZBTB24, RAB11B, RABL2B, PDZD11, ZFYVE1, RPS6, PPP2R5A, BMPR1A, RARG, SSH2,
TBX2, KIF16B, IGF2BP1, FMN1, PTPN5, ANKH, CA7, FBXO32, ZNF618, EFNB1, JAG2, FOXH1, PPM1K, IHH, RPS6KB1, MYF6, SNX2, BMP15, MYL10, SMN2, FKBP14, RAB2B, UBE2I, GJA5, GRB2,
TNS1, TENT5B, PPP2R3A, ARL17A, MAP3K15, PIK3CD, PLCH2, ARL17B, RHOH, ANKRD52, ALG1, IGHV3-11, ID1, DNAAF19, E2F7, ALCAM, PPP3R2, MEF2C, PAG1, PAK1, GJA4, ITSN1, ARL8A, FGF9, TSSK6,
IGFBPL1, SOS1, LRIT3, GDF5, DERL2, GALNT16, IL16, PTPN18, ZNF417, CYP26B1, ACVR2A, PLSCR4, LTBP4, GPN2, RAD51D, CACNB4, ALG2, PCSK5, RARB, ENDOG, FZD7, RAB14, CAPN3, ENO2, ZNF329,
CDK4, PDGFRA, ZIC1, INPP5J, PTPN6, NOTCH4, ID2, XPO1, STAT3, COL12A1, MAPK12, DKK1, CRIPTO, FKBP1B, RASL10B, CCND1, SMAD5, BAZ2A, RGS16, YWHAB, YIPF1, GJC1, CDK2, JPH1, SMURF1,
RXRA, GATA2, SSH1, PTPRZ1, GFI1B, TNNC1, TBX3, PLSCR5, CRELD1, SMAD2, BMP4, WASL, FSTL3, COL14A1, IGHV4-38-2, ARF6, DICER1, YIPF2, AHSG, PKLR, EIF4EBP1, PTPRJ, GDF15, CBLB, IRS2,
KDM6A, HRAS, ATP5F1B, TRIM54, RASL10A, PSMB3, CFC1B, NOG, CSRP3, MAPDA, BMP10, PTPN3, LRGUK, RGS10, KAT7, NFKB1, RAC2, TRIM71, RAB2A, FXR1, FAM174C, TAMALIN, CNKSR2, PTPRH, MRPL16,
PTPRF, RHBDL3, MSX2, SLC22A14, SPNS1, MTOR, MYH8, PPP5D1P, BGN, CCDC40, ZNF30, TRAP1, DIRAS3, MAPK14, SLC2A1, FOXJ1, NRAS, MEF2D, LIN28B, TBKBP1, CFC1, PDP2, RGS13, MC4R, ITM2B,
UBE2C, DAND5, CFL2, ID3, PIM3, UAP1, PP2D1, WNT3A, RERG, NMRK2, IQGAP1, COL9A2, PTPN23, INPPL1, RAD51C, RHOT1, ARL11, POTEF, PTPN21, GPR119, BZW2, ZNF721, FLNC, PLCG2, PTK2,
LRIT2, GRIP1, PATJ, KIAA1328, RHOBTB1, RAB25, ERAS, FOXL2, CDKN2A, NCKAP1, GATA1, CHKA, PDP1, TRAF6, AIF1L, RASL11B, FAM187A, NR6A1, MYSM1, WNT7A, HCN1, RHEB, IPO11, MAPK8, NCDN,
PARD6B, NANOG, DOK3, SHROOM3, SFN, GJB6, RBPJL, FSD2, STAT4, ATAD2B, EPN3, YWHAH, OCRL, HEY1, MAGI2, MAPK1, BMPR1B, VPREB1, UGP2, IGHV3-43D, SMAD6, MYH6, CDH24, MSTN, TNF,
FKBP4, CDC42BPA, PITX2, HSPG2, PDPK1, PTPN22, CREBBP, COL2A1, NODAL, YWHAE, CDC42, ADIPOQ, MAPK4, SMAD4, RAB5C, PITX3, TECTB, HELZ2, AGAP3, HSP90AB1, TRAF7, ITGA9, LRIG1, PLCD1, FZD1,
ACTR3C, PRKAA1, MAPK13, LRRIQ3, RHEBL1, MSX1, PIK3CB, FKBP5, SPINT3, ARL5A, TESC, NOX4, MESP2, GHRL, ADD2, WT1, RAB42, UBE2Z, PPEF2, PAX3, IGF2BP3, HABP2, GDF9, AMH, FKBP11,
CASK, PLCL2, LRIG2, POU5F1, ADGRB1, GDF10, UBE2E3, DAB2, SRD5A1, UBE2D4, UTRN, RARA, OTX1, TRIB3, UBE2U, MPHOSPH8, PPARGC1A, IFT122, NHSL1, KDM6B, LIN28A, INPP5E, CASKIN2, SKIL, SAMD1,
DUSP3, VAV2, HIVEP1, FRS2, SMOC2, WFIKKN1, TXK, FKBP2, PKM, MYL3, RAF1, HGS, RGS6, CRKL, UBE2R2, TGFBR1, EIF3F, RAB39A, ALDH1A2, MAPK6, BIRC6, UBE2S, ITSN2, SMAD1, MAPK15,
TMEM100, PPP4C, EFNA1, FSHB, SFRP4, RET, ERBIN, MAPK7, NOTCH3, WNT3, PRL, DLX2, SHC2, AXIN1, FZD3, GATA6, SOX11, ELN, VEGFA, FKBP3, LIFR, RGS17, CCN2, STK32B, CECR2,
GPR173, STK32C, IL6, SPNS3, ARF4, FRZB, HSPBP1, RIT1, TM4SF18, SSH3, TSSK1B, PPP1CC, COL1A2, S100A8, MYCBP2, DCN, APC2, PLEKHG4B, DERL3, BMP1, RASL12, TBX5, MYL6B, SMN1, NFKB2,
EPN1, ROCK2, PSKH1, RGS1, RHOV, TRIB1, SOX2, GDF6, CER1, FMOD, BUB1B-PAK6, ACVRL1, COL5A3, SHANK2, FSD1L, UBE2J1, LRRN1, ARL4D, CRK, ENG, RAP2A, GRB10, PPP5C, TP53RK, RAD51B,
FGF13, BHLHA15, IQGAP2, TGFBRAP1, CDH2, RAB7B, PRDX4, RGS11, PLCB4, TCAP, TAF7L, ETNK2, PPM1N, RIC1, CBLC, PPP2R5B, SCRIB, IGDCC3, PLCH1, NIM1K, UBE2B, ACP5, DNAH11, AXIN2, TRAPPC14,
PLCB1, BRPF1, HSP90B1, DVL1, RAP1B, ANKRD13C, PRKAA2, CHRD, ACTB, ADRA1D, CIT, RND3, RHOT2, MIXL1, NPPC, GPC5, TGFB1, PLEKHA1, PTPRN, TMEFF1, PAK5, DNAJC5B, MYOG, SMURF2, IL6ST,
MAP3K6, RPS6KL1, SELP, ARHGEF16, EOMES, DLG5, RAB11A, USP19, NPHP3, WNT2, EDN1, CDKN2B, HMGB3, BPTF, ATXN2L, PIK3CG, PPP3CB, KPNA6, KLF9, RRAS, PTPN13, FOXA2, RERGL, ACVR1B, ELF2,
ROCK1, CTNNB1, HDAC11, VPS35, RHOBTB2, S100A10, BMP8B, RABL2A, RGS18, RESP18, MYL6, RGS3, GPC2, IGF1, RGS12, RABGEF1, RPL15, FSHR, HDAC5, DRGX, EFNB3, ACSL3, GRAPL, MAP2K5, LEFTY2,
MAPK3, PPP6C, CIB1, GAPDH, CBL, RRAS2, CACNB1, ZNF512B, EP300, RAB4A, PARD6G, ARF1, FOXP2, MYH7, ARSL, MYC, AZI2, TP53, MYL2, PIDD1, PTPRB, HUNK, SPINT1, RHPN1, SH2D1B,
RHOU, CARD10, NHERF2, DUSP2, PHLPP2, ALK, FGF8, FKBP6, PPTC7, ACTC1, ITPKB, TET1, SOX9, PDZD7, PSMC4, EFNA2, CDKN1A, OGN, ARL16, PPP2CB, IRS4, UBE2D3, SPA17, LIF, PTPRK,
MTM1, INVS, SIL1, MAP2K1, FKBP9, ANXA7, GDF7, FREM2, RND2, NUP54

Kinase: ACVR2B (activin A receptor type 2B)
